Organism: Homo sapiens
Source: Harmonizome dataset JASPAR Predicted Human Transcription Factor Targets 2025
Set type: transcription factor
Association: target gene-transcription factor associations predicted using known transcription factor binding site motifs
Measurement: association by computational motif search

Genes (2500):
OPN4, UBE2QL1, PPP3CA, CASC3, ADAMTS10, EXOC7, ZNF200, MYCBP2, SLCO5A1, TUBGCP2, ELFN2, ASMTL, SEMA3G, SPRED1, LRFN1, PCSK1N, NLRP5, SLC39A13-AS1, ARHGAP39, PRRT4, CRLF2, CD5, WASF2, KRTAP10-4, AVPR2,
LSAMP, ZNF146, DLGAP3, FBXL15, EGLN3, PRDM6, DDX18, RAMP3, SMIM44, PACSIN2, OVGP1, ELOVL2, SLITRK4, IGDCC4, KRT1, CHUK, BAG6, APOBEC1, ARHGAP28, KIAA0319, TMEM204, CNOT6L, CABIN1, RNF24, WNT10B,
CEACAM20, SNX12, EPHX2, OR6J1, MAGEA1, POTEB3, H4C15, LRFN2, PTGER1, POLR2J3, TXNL4A, CRYBG2, CLEC16A, FSTL3, CLMN, KISS1, PPP1R1B, ARHGAP12, PTPRN2, PIM2, TUBA1C, MEIS1, CSRP1, CIB3, APOM,
CD300LB, DHRSX, BOC, SRFBP1, PYM1, SLC7A3, POU3F3, LMO2, TNFSF14, PFKL, PEMT, MMP9, ATXN2L, SERPINA9, TBX2, ZDHHC15, VCY1B, GCDH, WNT1, L3MBTL2, SIAH3, ACTR6, ATAD1, ALOX12B, TSGA13,
LNX1, ARHGEF15, MMP16, PCBP3, ZNF557, MBD3L3, SPG21, SULT1C3, DCHS1, USP17L30, TFDP1, ZNF467, MAP2K5-DT, MYH7, MSH5, STMN4, SST, HOXD3, PRSS33, TRARG1, SSC4D, C3, ZNF827, GPR139, TNIK,
USP17L26, FAM20C, PRKCE, TTC9, LGI2, ZBED1, MDGA2, TRPC7, DYNC1I1, DUX4, SLC2A12, NPY5R, SRP54, TAC4, LIPT2-AS1, PPP1R1C, B3GAT1, KRT9, DGKI, PCDHB16, PHKA1, GABRG1, PI3, ETV3, LRIG1,
SH3D19, HPSE2, GRIK1, USP17L25, PRKG1, VDR, ZNF860, DUSP10, CALY, SYCP2, RAB9B, USB1, KRTAP5-2, SLC44A5, TSPAN18, FAM171B, CXCL11, USP17L1, BPI, TMPRSS9, NSD3, CREB3L2, APLP1, KRT3, RBFA,
MUSTN1, USP17L24, EPB41L3, RNPC3, USP17L23, PSG8, USP17L22, USP17L20, USP17L15, USP17L28, USP17L5, USP17L29, USP17L27, ANKRD29, XPO1, NSFL1C, ZDHHC9, KRTAP5-1, OLFM2, LRRC3, HS3ST3B1, LRRC27, HMGA2, SPMIP2, WNT16,
POGZ, KRTAP5-4, CRIPTO3, IDI2, RYR3, MLLT11, SUPT20HL1, PIGU, PSG2, CT45A8, CLCF1, TMEM119, CHST13, TUBB2B, SANBR, SLC17A3, CTAG1B, NHS, SLC75A1, SLC6A9, GLIS1, S100A14, CTF1, CNTFR, TTC28,
KRT85, KRTAP10-11, LRRC42, DLL3, ZNF787, KLK6, H3C7, AGAP3, ZSCAN22, AAK1, CFAP95, RAD21L1, PCDH11X, OR5M1, MYT1L, CLEC12B, PHGR1, HDDC2, ZNF667, HERC1, CCL7, USP17L18, PSMG4, FREM1, ST8SIA3,
CSMD2, GPRIN3, BMF, RPL7A, MED22, SLC35A2, FOXP2, WFDC5, FGD3, MNT, ATXN1, CDH15, BUB1B-PAK6, FADS6, TAL1, PPY, BEX2, RBSN, FARP2, NANOS1, RRAGD, CHD6, PRKAR1B, COXFA4L2, SAP130,
ADGRB1, TMSB15C, SEL1L3, GDNF, WNT2, SMN1, WNT10A, USP17L4, TBXA2R, WASL-DT, CHRM2, CD55, ZDHHC3, TNIP2, MC5R, USP17L21, USP17L12, USP17L11, USP17L19, SPATA31A3, USP17L13, SCYGR6, DIP2C, ABHD12, ZNF277,
LRRC4B, DOCK4, RGS17, ZNF566, ZNF784, FGF23, GRIN2B, RAPSN, RAB5B, DSC3, CSNK1G1, ANP32E, TOP2B, TOR1A, ITIH5, RFPL3, FAM217B, PRKAG3, MXRA8, KRTAP10-10, DENND4A, TPPP3, RNF128, LUZP2, PCDH11Y,
KRTAP21-1, PIK3R5, PANX2, TMEM39A, POGLUT1, VCX, RNF212, RNASET2, EMP2, SCPEP1, ACTRT3, HIF3A, CT45A10, SCYGR3, GINS1, USP17L17, BMP3, ULK4, CHRM1, PMEL, KLHL21, ELP5, NNMT, NPFFR1, VSTM2L,
TMEM175, FXYD6-FXYD2, KCNQ4, KIAA0930, SCARA5, ACVR1, TLE3, GTPBP6, ASMT, PNMA6E, PPIL4, IFT25, FST, POLR1D, MANBA, NRAS, ABL2, NONO, JADE3, DPEP2, CTDSPL, GPRIN1, MMP23B, ETF1, CHCT1,
BCL11B, MB21D2, FMNL3, LOC102724428, NAB2, OCA2, CEP170B, CACNA1H, TSPY10, CERS6, STON2, ASTL, TVP23C-CDRT4, PTCHD1, PGBD5, PNPLA1, GRID1, HMGN1, HYAL4, SMN2, TNR, MIA3, ETV4, TMEM184A, AK7,
KIRREL1, ZNF404, PAX5, MFSD12, G0S2, MEN1, HNF1A, TBC1D22A, EPHB1, USP17L10, TXLNB, SCAMP2, SDC1, CACNG3, LIM2, USP13, MOSPD2, ZNF382, KCNIP2, HMGCL, ZC3H7B, WIZ, GAK, CORIN, RORA,
TMCC1, DKK3, MPPED2, COL4A4, ADCY6, PTGIR, AK3, TMEM253, KLHL26, MAZ, BICD2, CDH17, PLPPR3, CSNK1D, ISYNA1, SPOP, BRD1, GLS2, NXPH4, FUT7, KIAA0753, TXNDC17, EEFSEC, MBOAT1, BPIFC,
NOTCH2NLB, ID2, PLIN4, ZNF480, NIPA1, CYP2D7, OR2A5, SLC40A1, LRRK2, CYLD, METTL21C, KRT13, HMGA1, MID2, UGT1A6, MSLN, NUFIP2, PDE4C, IRAK4, PUS7L, TBCD, FAM241A, ZNF850, TTC34, FIGNL2,
ALPP, ELOVL1, SVIL, KRTAP5-7, PHYHIP, SDC3, PLA2G4A, FANCB, FAM47E-STBD1, TPSG1, PER1, IQSEC2, EEPD1, SYT15, TCFL5, GATA1, CRH, ZBTB45, TMUB1, IL34, NTRK3, LGALS7B, BLACAT1, SYNCRIP, CORO1C,
KCNH2, SLC9D1, LPAR1, PRR20E, SORCS3, RAB33A, RPRML, FGF19, SHANK1, HR, FHIP1A, CSNK2A2, SH2D6, LDB2, JAZF1, UPK2, SHANK3, LMBR1, SH2D3A, COL4A3, TCF7L2, STK32C, ZFR2, DYRK1B, PCSK4,
LRRC75B, SPPL3, DAPK3, SEC22C, ADGRL1, TNNI3, ATP2B4, TXN2, DNM1, SH3BP4, KRTAP5-11, FBP1, EGR3, KRT5, GFPT1, UNC79, BTBD7, KMT2C, KCTD7, ST8SIA6, GPR153, COMMD7, PLD6, PDGFA, PTPRU,
USP22, CLASP1, SCAF1, KRT76, POTEG, KMT5C, PTCHD4, DNM3, GIMAP5, ANKRD36C, GDPD2, PFKFB3, POLR3G, ZSWIM9, CT45A7, CHRNA2, RAP2B, ANKFN1, PFAS, RNF215, GAL3ST4, PLPPR5, SLIT3, C1D, SMIM1,
HRNR, CLDN25, RBFOX3, MAN2B1, WDR83, SCARB2, RBMY1D, ZNF384, RPUSD1, HOXC10, EPPK1, PIP4P1, BTC, SYNRG, TRIM3, SMARCA1, TCEA3, AQP7, DCP1B, ANP32A, ACBD5, MCRIP1, UNC13D, KAT2B, ATRX,
LMNB2, ASXL1, KRABD3, SMIM10L2B, VILL, CAMSAP3, KDM5B, RASGRF1, DCAF1, KPNA4, FEM1C, ANKRD36B, COL11A2, POTEF, MYO10, LMX1B, PLXNA4, FAM9A, C1QTNF6, FAM168A, LRRN2, YBX2, HSD17B2, SEMA7A, PIP4K2B,
TMEM59L, SBDS, PYCR3, SDK1, PABPC1L2B, TRMT61A, CDC37, S100A1, NCAPH2, PLCD1, TDRP, TNFRSF1A, SLC36A4, GOLT1A, RBBP8NL, EPHB2, RGS19, OPRL1, STMN1, BCLAF3, BHLHE41, USP54, UNKL, B4GALNT4, NANOS3,
PATZ1, SERF2, ISY1-RAB43, INF2, RPH3AL, GPR37, GIT1, PAXIP1, TMED1, USP48, LGALS12, TMEM52, MINDY4, NBPF10, MAP1LC3B, BRD4, GSAP, RAPH1, KRT2, UTS2B, CDKN2A, KRTAP22-2, MYCT1, TRPM5, KCNQ1,
ASB9, KRTAP4-5, CDX1, COPB1, SPATA12, ABCB7, SP4, REPS1, NKAIN3, GARIN4, LAMTOR3, INSYN2B, COL5A3, KCNH8, CIBAR1, FOXN1, IRF6, NUCKS1, SOX9, DDAH1, DUSP13B, TELO2, UPK1A, PNMA6F, ALPG,
JAK1, PGLYRP3, GXYLT1, KIF5B, SCYGR1, ITGA2, MECOM, MAX, NTAQ1, NEUROD2, RAB3B, FLII, MYZAP, S100A5, ADAM11, SLC4A11, BATF3, RHOXF2, PTHLH, NKAIN1, TRPM1, MEMO1, SLC4A1, ZNF524, GNAQ,
NDUFAF5, LCNL1, PLEC, ELL, BEND3, CLSTN1, KRTAP21-2, ZC3H12A, TENM4, ZFAND2A, CDK6, CERS1, EEF1A2, KNDC1, GBX1, ZBTB18, GPR78, LAMA1, ALYREF, ZNF529, REEP6, RASGRP2, ACD, NUDT16, LYPD2,
STOML3, KLK5, PAGE1, TFAP4, GAB2, ZNF443, GPR155, APBA1, DDX6, HCN2, SDCCAG8, MMAB, ATP5PD, GATD1, QRICH1, SLC26A1, COX6B2, SLC6A20, PLEKHA7, ANGPTL2, KLHL5, GJD3, CIMIP2C, TENT5A, GALNT9,
RHOD, FOXP4, RGS9BP, FYTTD1, RCAN2, LHX6, MPC1, KRT77, UBE2H, CXXC1, B3GNT9, IBA57, PRICKLE1, CABP7, CDC42EP5, RPS6KA2, LONP1, NUDT3, RHEB, GRPEL1, SEMA6B, HOOK2, KMT5B, ABCB6, LGALS9C,
FOXP1, RBM14-RBM4, E2F8, RHOG, CLUL1, JAG2, SCO2, TTLL12, ZNF260, FBXL3, CTXN1, MBOAT2, ITSN2, GGNBP2, DCUN1D2, LINGO2, KYAT1, SYT5, SCGB1C2, ZNF592, SLC9A7, ANKRD50, ZNF148, FDXR, HMGB2,
HCST, PNCK, TM9SF3, ESM1, TTC7A, GRIFIN, THBS1, POTEB, POTEI, BMP2K, LHFPL7, LYPD5, ZNF283, SRSF11, LRRC40, LPAR5, DMBX1, H2AB2, PPP1R2B, ZBTB12, FAM90A24, TRPV3, FAF1, CHD3, CACNB1,
GRM5, ABI1, KLF16, CHKB, CYTIP, URB2, CTAG2, EZHIP, DPCD, CCSER1, SLC34A3, ADAMTS20, SLC6A16, FOXD3, PRR32, COPG2, B4GALT4, FBXO17, CCN3, CES3, OR2T4, ATP6V0A2, PLXNB2, PMEPA1, ANXA8L1,
TUBB, PTK6, HNRNPR, MYL9, ELOVL6, ENTPD2, ESF1, SLC6A4, GRIN2D, CYP51A1, OTUD7B, MRPL41, CFAP45, CRLF1, PRDM8, LINC02610, CEL, DPYSL2, PNMA2, AGAP5, GAL3ST3, PDE4B, MAGEA2B, PRKCA, PRR23D2,
BPIFB2, DNAJC14, STAU1, RND1, KCTD9, SPIN2B, DPEP3, CAB39L, PYGM, GDPD3, PLCH1, RHOBTB1, RASGRP4, ANKRD44, TLCD2, TGFBRAP1, SAP25, SLC17A7, MLYCD, ATG16L1, EPX, SEMA5A, CARD10, NHLH1, HSPG2,
CYTH1, APCDD1, REM2, BOP1, SLC7A4, FBXL16, BRINP1, GOLGA6L22, IRF2, KANK3, RAB40B, ANKRD30BL, EPB42, DPY19L2, SLC44A4, GTF2IRD2B, GLB1L2, GIMAP6, UBXN6, BAG1, INO80, LOC102724560, KCND3, PIP4P2, PER3,
GDF11, ENTHD1, CANX, ASCL1, CDK17, STX5, EMD, SETDB2, NPY4R2, SLC6A3, IL2RB, TEKTIP1, SMARCD3, PRND, CBX2, ZIM2, PEG3, SH3BP2, UBE2N, SLC30A3, RIPK2, KHSRP, GLRX3, HOXC6, SNAP91,
PITPNM1, PDE10A, MAP3K12, NOL4L, FAM124A, TMSB15B, TEX54, EDN3, CST3, SBK1, AK8, FRRS1L, MMACHC, EZH2, ELL3, HELT, ARPIN-AP3S2, DPP7, ALDH18A1, NPPC, CXCL14, QSOX2, RASA4, RASA4B, LRRC4,
FCHSD2, RENBP, FOXQ1, LTB, ZNF337, SLC23A1, AHNAK2, PSMD13, SIRT3, CNRIP1, B3GALNT2, SLC1A4, S1PR5, UPF2, NKX2-1, NUAK1, ZYX, RCOR1, EIF3J, KDELR2, HECTD3, POLK, LDB3, MRPL40, MAPK3,
ZNF367, RPS6KA3, PHF21B, COX6A2, TREX2, TEX15, C1QTNF8, NEDD8, NEDD8-MDP1, GMPR2, ATP5F1D, BBLN, TMEM18, ANKRD55, CD99L2, CTSK, FAM90A12, POTEC, PDLIM7, KPNA1, PLA2R1, PIF1, EML2, TMEM120A, ANOS1,
TMTC4, RASSF9, TAF5L, VAMP3, MROH6, BSCL2, TAGLN2, GLIPR1, CPNE1, XPNPEP1, IFFO2, SPATC1L, PDIA4, S100A2, TMCC3, HNRNPC, GK, SVIP, TMEM141, ZNF692, GRIP2, AIRE, RGS16, ULK1, CA10,
MAFG, MAP3K9, ZNF622, UCKL1, MPZ, RFX3, TINCR, NRN1, RBMY1J, RBMY1B, CHST1, BCL2L12, DUSP29, ANKS1B, ZNF671, UBL4A, PFKFB4, CHTF18, ZNF804A, FOXO1, SPRED3, GGN, AGBL4, ELAVL4, USP36,
KCNK1, NFE2, COPZ1, NEMP1, APH1A, CMIP, CACNA1S, WASH8P, KANSL1, EP300, ABLIM2, CIMAP1D, PUM1, CASZ1, PHF13, MAGEA4, SLC7A2, LY6H, COL8A2, CDC50A, EIF4EBP1, CLEC3A, HDAC8, OSBPL11, SACK1E,
S1PR2, KCNQ3, ACTN1, PHLDB3, DOCK11, GNPDA1, FBXO15, DNAH3, NTNG2, POFUT2, CBX4, HSF1, PPP1R13B, USP9X, ATOSB, INSR, STRN4, DIP2A, BRCC3, TFAP2E, NT5DC3, LY75-CD302, SUMO2, MARCHF9, FGFR1OP2,
INTS13, RING1, DPYSL3, PIGR, LPCAT4, THOC3, PPHLN1, LILRA2, PXDN, GOLGA6L25, FASTK, GFUS, PRAMEF6, KLF13, SLC38A2, NR5A1, GPRIN2, DOK4, NIPSNAP1, ZNF615, PHGDH, MYOM3, HNRNPA0, PPP4R1, TMEM255A,
ANHX, CEP95, CFAP100, NDUFS2, B4GALNT1, FRMD3, CCNI, PITPNM3, H2AC19, SLC1A6, DNLZ, FXYD3, BRD10, PSME4, ACYP2, H2BC4, SLC39A11, ADCY9, NR4A3, SHD, SLAIN2, TRIM10, AHCTF1, CTNNAL1, TLCD3A,
SHC2, FBN3, TAF11L7, FBXO36, GNG4, RET, SUSD6, ZNF780A, CELF6, KCTD19, LRRC36, CD164, GPRC5B, POMGNT2, NPIPB15, ALS2CL, CDC42EP4, CDCP1, KCNQ2, MPO, EAF1, KCNA1, ANKRD13B, SMYD3, NACAD,
ETFB, VPS26C, SLC35G5, RAPGEF1, CCNB1IP1, ZNF180, INHBE, GDPD5, AKT2, KCNJ11, VWA7, ITGA5, CIZ1, ZNF780B, ZNF70, GPC1, CNBP, GPR173, COL23A1, FBN1, CD164L2, SSBP2, RHBG, CTSH, OVOL2,
OSBPL1A, MTMR12, FTCD, CDK13, GDF10, KCNJ4, HP1BP3, OXT, AGPAT3, PPP1R9B, ZNF395, FGF3, FLOT1, LPAR2, FBXO3, BAK1, ELFN1, SGCB, IGLL1, HYOU1, CHST9, CLINT1, STK39, EMID1, GNG7,
SRCIN1, TSNARE1, MPC1L, ADGRB3, RNF224, FAM25G, CLCN6, PRAMEF4, CEP83, ASPG, FLT4, PCDH1, RUVBL1, SLC6A8, PDE2A, KIAA2013, TSTD1, RNF122, ZNF250, LSM14B, RBFOX2, H3C13, HACD2, ADARB1, TCF20,
FGF22, GRID2IP, ASH1L, MSTO1, FZR1, RNF166, CTU2, LRTOMT, LRRC51, TMEM26, NME3, NUMA1, SP3, CLDND2, FNBP1, CHD1, BRSK2, GMDS, GUCA1ANB-GUCA1A, POLR2J, SNCAIP, RBPMS2, BAIAP2, MYEOV, STK32A,
NXN, USP35, KCTD21, MRPL38, E2F2, FBXL8, SRRM4, HNRNPUL1, KCNH4, ARMCX6, GPR68, ARMC8, MOCOS, L1CAM, SERPINA3, PLIN3, DDAH2, SDF4, TFR2, MEAF6, WDR81, GOLGA7, ARMCX2, PLCB1, LAMB4,
SMIM36, NT5C3A, ZNF23, SSX7, IL2RG, GNG13, TMEM74B, MGLL, SHISA5, ZMAT3, MICALL2, NEIL2, HACL2, GOLGA6D, GOLGA6B, TEKT4, ICAM5, ITGA9, CXCL12, CHMP4B, CDKN2D, IVNS1ABP, NKRF, FXYD5, DENND1B,
CFAP57, ZBTB22, RGS12, ELMO1, TBL2, ZNF385A, NSMF, CFAP20, ASAP3, WDR83OS, LMTK3, CCDC158, ZNF112, SLC35H1, CPSF4L, PIGQ, NHLRC4, RBL1, ZNF345, ZNF790, PTGIS, POLR1A, TIE1, FLCN, AOAH,
CCDC9B, MAGEA3, SLC12A7, UNG, PCYT2, ASPA, FAM236B, TGM1, MIMS2, RASGEF1A, CBFA2T3, WASF1, OTUD5, ALK, PRPF38B, CCKAR, PROP1, CRHR2, MYLK, LRCH2, DNMT1, CLEC11A, MRPL30, MKNK1, MOB3C,
PIANP, NTSR2, RNF208, KCNT1, KRTAP12-2, NUDT11, S100P, ZFP82, DAZ3, DAZ1, TEX28, TKTL1, RAB22A, PATE4, LINC02268, BCL6B, TMEM248, RRAD, YAF2, DRAP1, TMEM132D, XPO6, CPT1B, LYPLA1, NPLOC4,
CYP2B6, TANC2, RHOF, FAM171A2, MYO9A, LDHD, ABCC3, AP4M1, FKRP, VPS37A, CLK3, IGFALS, MBIP, KLHL31, STIM2, SLC25A33, ILDR2, MAEL, LASP1, LSM2, ARHGAP35, FKBP8, VGF, RAPGEFL1, DHCR24,
NIPBL, RNF19B, ARHGAP9, SCML2, TBX18, AKIP1, DENND2B, PHF2, ONECUT2, INO80D, TBC1D3I, TMEM238, IQANK1, SPOCK3, PRAMEF26, SH2D3C, NMT2, CST4, PGRMC2, ZBTB2, MS4A15, ELOF1, PRPF31, PRDM10, RBPJL,
TLE2, PBX4, ZSWIM6, COLEC12, GOLGA8H, TJP2, NTN3, CREBBP, RIPOR3, COX5B, SIN3A, STUB1, RCAN1, SPATA2L, TUG1, MORC2, SUPT3H, PEX6, TULP1, TSPAN10, NAPB, SSH1, KMT2B, PANK4, PAWR,
PVALEF, RAB6B, SEC63, ARHGEF39, RGPD8, BIRC6, SYNJ2, TSPAN32, TMEM61, CREB3L4, MZT2B, TMIE, TSSK3, ZNF275, SCARF1, KCTD10, UBE3B, MAG, SCAF4, CASTOR1, SMAD9, LARP4B, PDCD1, NTN5, FAM171A1,
VAV2, COMMD3-BMI1, HOOK3, GPSM1, SYT13, PLCB2, SLC16A11, YTHDC1, TXNRD2, TLE4, EIF5A2, TCF3, ATOX1, RPS3A, MAP4K5, ZNHIT6, PROC, RUFY2, UBQLN4, WDR64, HERC4, STRN3, AK1, CAMKV, ZNF571,
PPAN-P2RY11, MYLK3, SLC15A3, ZKSCAN5, PTPRN, RRAGC, IFRD2, ALDH3A1, PJA1, CAMK1D, SLC35G4, ITGAE, AADAC, GPS1, SLC24A4, TMEM132B, EPN1, NCAPD3, MCF2L2, NCAM2, DNAJC8, TMEM200B, TMEM130, CZIB, COASY,
AMH, BICDL2, KLHL7, FXR2, NLRP3, KCNG1, ACKR5, SRP68, SAMD1, MBNL3, TMSB10, SPNS2, MYDGF, PCSK7, PLPP1, FUCA1, RBM4B, TEAD2, SH2D5, PLCH2, SAMD10, XKR6, MYO1E, HOOK1, UFSP1,
MICOS13, FBXL17, SPTSSA, TMEM86B, ID4, ERAP1, RORB, CACNA2D3, NR2F6, MAP3K1, DENND1A, COL1A1, PRG2, CASK, MOB3A, PIGH, RAB3A, HBA2, PIK3R1, TMC6, KCTD11, ZIC2, ACAD10, C6orf89, LAPTM5,
PNKD, DAND5, SNRPD2, PURG, WRN, NUP43, HMX2, KRT84, USF2, ADAMTS16, DUSP4, CCDC186, SPSB3, NRXN2, SCAI, PITPNA, ZNF329, NOTCH3, GSDME, ZP4, KRTAP10-12, ARTN, KRT81, RRP1B, MTHFSD,
KPNB1, HIC1, SERINC5, GNA11, PAH, POTEH, GLDC, SLC25A6, PEBP4, EPHA6, LOXL4, LBHD2, FAM90A22, CAPRIN1, EVI5L, CELF3, FAAP20, DBN1, MAPKAP1, GSTO1, ZNF506, CACNA1G, GGACT, IKBKB, TTC39A,
APOO, TLR5, MED9, CLDN7, TMEM222, GRHPR, MYBBP1A, FN3KRP, RARS1, SLC7A11, ADAMTSL5, ANAPC10, HES2, ESPN, PPP2R3B, KRTAP21-3, S100A8, UBTD2, TRPV4, GOLGA6C, MED16, VASN, DGKG, NUB1, REV1,
SSBP4, PSG7, SFTPA2, MARCHF5, SDK2, MKLN1, CSDC2, RAX2, MICU1, TCN2, QRFP, ANXA11, YWHAG, ADGRE3, EEF1AKMT2, DERL2, ZGPAT, STX1B, RASAL2, SOCS1, ADAM20, LCN10, ATP2B3, ATG9B, SEC14L3,
USPL1, UXT, SPIB, CXCR3, KLK4, PPP1R35, ASB2, HSD11B2, GPR157, SEMA4G, TMEM87B, CDC40, H2BK1, VWCE, TNF, HECTD4, CBLN1, GPR3, FBXO11, ANO9, SACK1F, ACKR1, SALL1, CACFD1, PGM3,
NOL6, HSPA1A, CXCL1, XAGE3, DTNB, GMIP, MAPKAPK2, ARHGDIG, MRPS34, MMEL1, NFKBID, MIDN, CYTH3, POLGARF, FAR2, SLC25A23, NPFF, MTCH1, NLGN2, SUSD3, DRD2, P2RY6, APBB1, FRA10AC1, TMEM187,
BLOC1S2, ATXN3, CD99, CD151, ZFP14, GABARAP, PPIP5K1, KRTAP6-1, GTF3C2, WDR44, DZIP1L, IQCN, SYT7, BSG, DHH, IL11, CYP2U1, CPSF7, SDHAF2, ZNF239, ACADVL, CTC1, GPR17, ARMC6, STX2,
CSRNP1, IER3IP1, NEURL4, ERFE, TEAD4, TIMM21, COX19, KRTAP17-1, PCBP1, HMGCS1, DOCK7, MMP28, SRSF1, EFCC1, CTDSP2, EP400, F13A1, XK, LIN52, ADGRG6, LRPAP1, JAKMIP1, LCAT, NECTIN4, PSEN2,
MAGEA12, CSAG1, CEACAM8, MEGF11, RAB29, TRIML2, EPS8L1, SOST, EEA1, BCORL1, VCP, TRIM6-TRIM34, HSD17B14, GMPPA, ERICH4, SYNJ1, DLEU7, SYT3, SPANXD, TYROBP, KRT17, BBOF1, ADRA1D, RALY, DHX15,
DGKD, KIDINS220, MZT2A, XKR4, CDT1, SFMBT2, ALOX15, DOP1B, NPAS3, ARHGAP30, TRIB1, ZNF521, MIXL1, DRC5, CIPC, ORC4, ARL6IP1, DSCAML1, ISM1, ZNF697, NKX6-2, ALKBH4, ADAR, TANGO2, ARVCF,
EPS15, NLGN4X, ZNF709, AKIRIN1, NRTN, FAM110A, RSRC1, KIF25, LRIF1, ZNF695, USP46, LELP1, MAPK8IP2, SMARCD2, MOB2, FGF14, ERCC6L, BTBD2, FGF21, TSEN34, ALOX15B, SLC4A7, CST1, PHKA2, SPANXA2,
FADD, SAMD11, TIFAB, STAT2, FAM167B, HOXB9, EME1, TM4SF19, SHISA9, PTCH2, AGPAT4, IQGAP2, MUC5AC, ATP6V1C2, UQCRHL, CLDN9, KCNN4, CKM, KPTN, TRPC4, OTUD4, CD24, ORAI1, PASD1, ARHGEF16,
TSPAN4, ANKRD37, SLC6A1, TOX3, TUBB2A, ARHGDIA, TMBIM6, SEPSECS, TNNT1, UHRF2, TMEM230, ITGB2, BAHD1, NRBP2, MSL1, TNFRSF4, GPM6A, SMURF2, ZHX1, SLC6A12, HOXC8, KLRD1, RNF157, DIPK1C, RBMXL3,
MEGF6, GPR161, MAGI1, MAGI3, OPLAH, DUSP9, WNK1, ARFGAP2, GYS1, DUOX1, PKM, DEF8, KRABD4, NMNAT3, OR2V1, SEPTIN11, LMTK1, ZNF799, ETV2, COG5, RAP1GAP, MBD5, PDZD4, MTHFR, PPFIA2,
NAA38, CYB561, PHF23, CYBC1, TANK, SLX1A, SLX1B, USP15, PMF1-BGLAP, UBQLN1, DRC4, MPP3, ZNF625, ABHD17B, DMTF1, ERI3, EIF4E, MSI1, ALDH3B1, CCDC187, CSPG4, GMFG, CAMK2A, SHISA7, TMEM243,
ACAA1, PKN1, EIF2AK1, VPS26B, NMUR1, WNT7A, DMTN, MBOAT7, CC2D1B, GRIA3, SPTB, UBIAD1, TCEA2, CRLF3, SSTR5, DNAAF3, LAGE3, GALK1, FOSL1, EIF4A3, MSRB3, MAGEC2, MRPL17, SDHB, DPYSL4,
ADA, SBK2, CD209, HCFC1R1, GAD2, DENND6A, UBE2E2, CYBA, PDE6B, RASA3, BEST1, ERRFI1, EVA1B, GJA4, HLA-DMA, TEX22, MYCL, ARL4C, TXNDC11, ABRAXAS2, NUP188, DOLK, AMFR, EIF2AK2, SCN5A,
PRTN3, LHX1, PHIP, LFNG, SLAIN1, SMIM39, HSD11B1L, PAQR7, DLL4, LRRC56, EHBP1L1, ZFTRAF1, ACSL1, BMP8B, CDK5RAP2, TTC5, CDYL2, SCARF2, COL22A1, SETD2, CXCL16, UROD, NCOA3, CALML3, C2CD4C,
ARHGEF7, USP32, SPMIP5, TNFRSF18, ANKRD17, THRB, CCDC57, GNG12, ARL6IP6, ZNF630, CASP6, INSM1, PDLIM3, EZH1, LEMD1, LHX3, NADK2, CDIP1, FOLR2, TIMP2, SHB, NCBP3, DDTL, POLR2E, RGL3,
FAM78A, RNF126, MYBPC2, KRT4, L3MBTL4, SNTG2, ANKRD33, HELZ2, TTC39B, UBE2G1, CEP55, PTPRT, DENND2D, NHLH2, MSL3, NVL, ACSF2, LLGL1, LAMC1, PLPP5, FUT2, RARRES2, NFKBIA, PNPLA3, GOLGA6L4,
NEUROG2, GHSR, TMPRSS12, BOLA2B, FKBP10, P3H4, PIPOX, B4GALT2, PRMT3, NBPF14, DAB2IP, PLA2G10, CCND1, RTN4RL2, CFL2, USP19, SLC7A10, GPR135, TYK2, CCDC40, RAD21, VPS35, ORC6, FBXW4, RELN,
BRF1, SIRAL2, PDE9A, SSX2IP, NKD1, CDC42BPA, RNASE1, PLEK2, SEC14L2, LARP6, RNF149, DIDO1, RLBP1, FAM53B, DDX19B, LOC100288966, MSANTD3-TMEFF1, CRYGN, ADCYAP1R1, HARBI1, TBC1D9B, PPP1R1A, FOXC1, POTEM, FRMD4B,
ZNF846, CCT7, CNTN3, PWWP2A, CPLX1, PSMG1, NOTCH2, RBM10, FBLIM1, HDAC3, RELL2, LTK, ABCC5, FAM90A23, FAM90A7, FAM90A11, SLC25A15, ZIK1, KLHL32, ZNF570, TRIR, TMEM237, JADE2, ABCC12, MOV10L1,
KIF3A, MCOLN3, DMPK, LCN8, SPANXN3, TCL1B, ATL2, ZFP69, GPT, RAET1E, DACT3, MBD4, SIRT5, ZFYVE1, CACNB4, DCAF8L1, STYX, USP6, PCOLCE, ANKS3, DNAAF8, CDCA2, EVPL, FAM89A, FANCI,
STX3, STARD13, UBL5, H3-4, MDM2, NCAPG2, CES1, SORBS1, NUMBL, SPRR5, TRIM11, RIPOR1, CAPN9, MARCHF8, GPBAR1, EYA3, SLC15A5, ABHD11, SEL1L2, FAM184B, ATP1B4, KANK4, MNMIP1, HSPB1, CWC22,
LHX9, INHBB, EPHA2, MEX3B, RSPH4A, GPR119, SQLE, WNT3A, SKIDA1, KRT75, CDON, PRKAA1, AMDHD1, ANXA6, TNFRSF25, TTF2, TEX30, TMX4, HERC2, ALKBH2, MAP3K2, FAM13C, BCAN, TGM6, TMEM267,
RIOX2, NPM3, SATB2, AKT1, PES1, OGFOD3, HEXD, SETD5, SPAG1, PANX1, CYRIA, NFKBIL1, LYAR, ZBTB49, SGSH, ANAPC4, ALAD, ZFPM1, CARMIL2, ELL2, TSPY2, BMP2, VPS54, ARF3, TMEM88,
SZRD1, TECTB, DCP1A, SOX15, EBNA1BP2, LRRC45, DHRS12, EDC3, CYP26B1, DBR1, KCNS2, DGKE, PADI6, CASKIN1, MYOZ2, SCX, MLPH, PUS1, ZNF497, SAXO2, EFL1, KLHL35, NOS1AP, ATP11A, TUT4,
SCN3B, MSRB1, IDI1, WDR37, RAB39B, GNG8, CAPN6, RAB11FIP1, SMIM17, CYP11B2, IL17RB, KLF12, MAP3K7, MDC1, LRRC4C, CD300E, CRACR2B, PHKG1, SHANK2, CCDC78, PYCR2, GPC4, ZMYM1, DLEC1, MYO18A,
GFOD1, SHFL, CD63, TNXB, PI16, DNAJB11, LAMA4, LCN1, MYO1D, IFITM5, KCNK5, CITED2, NEDD1, GFI1, SLC16A6, CCL19, JAM2, PCGF3, SPIN3, ERO1B, ILF3, GML, KEL, JRK, ADAM9,
FYCO1, TM2D2, DOC2B, TMEM132C, HMG20B, FAM181B, RELA, ENTPD5, ZFP28, WWC1, SLC41A1, CEP170, STK24, PKP3, BBS9, ARHGEF35, RTP5, ATP2B1, LHFPL6, EIF4G2, PPM1F, GPATCH2L, CATSPERQ, TFPT, ZAR1L,
ATP6V1E2, BCL3, CDC23, GPER1, YY1AP1, UBE2R2, MMP24OS, SYPL1, CCDC38, OPTN, UNC5CL, SNX4, MPZL2, PDE1B, GLYATL1, RC3H1, CRABP2, SLC27A5, TTLL1, SERTAD3, TMEM168, EHMT1, ZNF829, NXF2, DENND2C,
CNTN4, ATG2A, LY9, TNS1, CLPTM1L, HCFC1, CLOCK, MPDU1, HPS1, PEG10, SGCE, TMEM177, NALCN, CRABP1, TAF6, FLRT1, PTPN3, PALM2AKAP2, SLFN11, RFPL2, FOSL2, DDI2, OSTM1, GAB4, STX18,
ADSS2, SPSB1, ZNF768, UNC5C, SPANXA1, TSEN54, ALOX5AP, FUT1, HSDL1, MORN2, DHX57, FAM43B, ANKRD18A, SLC25A45, TEX44, GRB2, NPIPA2, OPN1SW, GLI2, EDNRB, NMU, SLC23A3, PRSS36, TPST1, PIM3

Set: KLF9
Kruppel-like factor 9. The protein encoded by this gene is a transcription factor that binds to GC box elements located in the promoter. Binding of the encoded protein to a single GC box inhibits mRNA expression while binding to tandemly repeated GC box elements activates transcription. [provided by RefSeq, Jul 2008] (NCBI Entrez Gene Database, 687)
Link: https://ncbi.nlm.nih.gov/gene/687
